myelofibrosis
Caenorhabditis elegans, Alliance of Genome Resources disease annotations

A myeloid neoplasm that is located in the bone marrow which results in bone marrow being replaced by fibrous (scar) tissue.

Identifier: DOID:4971
Synonyms: Agnogenic Myeloid Metaplasia; agnogenic myeloid metaplasias; aleukemic myelosis; bone marrow fibroses; Bone Marrow Fibrosis; Chronic Idiopathic Myelofibrosis
Parent terms: is a myeloid neoplasm
Evidence codes: IEA electronic annotation

Associated genes (9):
- cdc-42 (Cell division control protein 42 homolog): implicated via orthology, IEA based on Cdc42 (Dme)
- crt-1 (Calreticulin): implicated via orthology, IEA based on CALR (Hsa), Calr (Mmu)
- elt-1 (GATA-type domain-containing protein;Transcription factor elt-1): marker via orthology, IEA based on GATA1 (Hsa)
- elt-2 (Transcription factor elt-2): implicated via orthology, IEA based on Gata1 (Mmu)
- ercc-1 (ERCC1-like central domain-containing protein): marker via orthology, IEA based on ERCC1 (Hsa)
- F59F5.3 (Protein kinase domain-containing protein): marker via orthology, IEA based on FLT3 (Hsa)
- gei-8 (Nuclear receptor corepressor 1): implicated via orthology, IEA based on Ncor2 (Mmu)
- mes-2 (Histone-lysine N-methyltransferase mes-2): implicated via orthology, IEA based on EZH2 (Hsa)
- xpd-1 (General transcription and DNA repair factor IIH helicase subunit XPD): implicated via orthology, IEA based on ERCC2 (Hsa)
